# VEGFR2 mediated cell proliferation

Organism: Homo sapiens
Source: Harmonizome dataset Reactome Pathways 2014
Set type: pathway

Genes (32):
CALM1 CDK1 HRAS IL6 IL6R IL6ST ITPR1 ITPR2 ITPR3 JAK1 JAK2 KDR KRAS MAP2K1 MAP2K2 MAPK1 MAPK3 NRAS PDPK1 PLCG1 PRKCA PRKCB PRKCD PRKCZ PTPN11
RAF1 RASA1 SPHK1 SRC TYK2 VEGFA YWHAB

Link: http://www.reactome.org/PathwayBrowser/#/R-HSA-5218921
